Transcription factor: ceh-60 (Homeobox protein ceh-60)
Species: Caenorhabditis elegans
Database: TFLink, small- and large-scale evidence

Targets (2824):
ctc-3, uda-1, crn-4, ets-10, grd-9, rad-50, fzo-1, elt-4, fbxa-27, cyn-13, pap-1, cisd-1, faah-1, serp-1.1, thn-1, lmp-2, pha-4, rig-6, rpl-39, endu-1, grl-15, alh-12, nhr-101, cyp-14A1, gap-2,
slc-9B.2, dhc-3, rsp-6, dhs-20, emb-1, lars-1, pigt-1, kvs-2, pqn-70, pry-1, par-2, ugt-33, lipl-2, swsn-6, bir-2, str-233, str-39, twk-5, imb-1, dhrs-4, bath-46, frpr-5, clec-187, cdr-2, hsp-3,
timm-17B.1, cyp-33C5, fbxc-19, cdk-7, sul-1, cdc-14, lact-2, vha-16, akt-1, mev-1, glct-6, lmd-3, deb-1, mix-1, rpn-12, exos-2, tag-293, aps-1, natc-1, scav-4, tbc-17, tos-1, spr-1, ephx-1, sdz-1,
cyp-37A1, ath-1, srab-4, slrp-1, pkn-1, aka-1, gmps-1, dod-23, try-3, madf-6, set-26, glo-4, adr-1, lec-8, spp-3, ubc-3, fat-6, dcaf-1, cnnm-3, eri-7, fbxa-3, rhi-1, kgb-1, sec-61.A, cgt-3,
snx-6, rpl-5, pxmp-4, unc-16, nhr-142, cpt-4, let-70, spin-3, xbx-6, cpd-1, adah-1, sel-10, gad-3, ugt-41, ogdh-1, cutl-11, cox-5A, ncl-1, rab-10, pes-4, ifet-1, par-5, vha-19, sid-5, ppw-1,
immp-1, cest-1.2, cest-2.1, fbxa-54, lipl-3, sma-9, snt-2, rbd-1, plin-1, evl-18, bre-1, fard-1, npp-10, spe-26, mif-3, nhr-14, sel-5, calf-1, rsp-1, mrpl-23, cuc-1, acbp-4, cyp-13A2, ran-2, clec-126,
uggt-1, cri-3, rpl-28, snf-1, nhr-183, die-1, xnd-1, srd-65, clec-49, kbp-4, mrpl-49, ugt-21, alg-5, dlg-1, bigr-1, cth-2, skr-1, kcc-1, fbp-1, mys-1, nhr-79, ntl-11, alh-1, sqd-1, srw-86,
enpl-1, bas-1, nhr-228, fbxa-190, vha-13, sod-4, vav-1, syf-2, klf-3, sars-1, srg-20, ztf-13, cup-4, coa-4, pyp-1, lrk-1, fut-2, tag-266, immt-1, kin-10, mboa-6, cyp-13A8, usp-46, lmd-2, sft-4,
amph-1, sgk-1, aps-2, mpz-5, acs-19, let-526, mcm-2, hcp-3, ret-1, irx-1, lin-23, clec-168, shc-2, srj-49, itr-1, kap-1, nol-10, cyp-33C7, hpo-8, fbxa-98, camt-1, ctc-2, nhr-97, hda-1, lipl-4,
ugt-26, dhs-29, otpl-6, mtcu-2, lin-59, ubr-5, nhr-53, rib-1, srr-9, SRP54, sfxn-5, cpt-6, gmeb-1, acox-1.6, cbp-3, tag-340, abcf-1, gbas-1, ilys-5, abhd-3.2, asp-3, nhr-184, pcrg-1, cth-1, glit-1,
vha-1, rsks-1, str-130, slc-46A, mlk-1, dnj-13, tes-1, sftb-1, obr-1, alfa-1, dhp-2, pqm-1, his-35, fitm-2, lurp-4, wht-7, mec-10, ttr-53, clec-47, pfn-1, sar-1, asic-2, math-33, slc-25A18.1, mak-2,
klp-7, ppm-2, efk-1, ugt-38, sec-61.G, unc-23, cpl-1, mom-4, pro-1, ssb-1, nifk-1, srh-16, paqr-1, lgl-1, nhr-180, unc-36, gasr-8, clec-51, ubql-1, adk-1, dnj-16, cct-7, plk-1, abt-4, nhr-86,
arp-11, ptr-13, dhhc-4, hpo-6, kynu-1, pqn-16, mrps-6, cdc-48.2, rab-3, ipla-7, aps-3, rps-21, let-23, sym-4, mek-1, cogc-5, kcc-2, pals-27, fbxa-37, rpl-15, vhp-1, dod-19, chil-23, fat-3, mdt-1.2,
taf-11.3, rpb-9, pkc-2, cnnm-2, mig-1, tbg-1, twk-10, nceh-1, efhc-1, sprr-2, gdh-1, mtr-4, kin-14, sdc-1, ugt-52, srh-123, clec-75, lys-4, oac-3, best-5, imp-2, srt-20, pqn-42, mes-3, hgo-1,
cyp-13A6, nhr-143, nhr-131, pot-3, cal-4, clsp-1, coq-3, hsp-60, abhd-5.2, scp-1, eif-1, gei-1, lat-1, pek-1, lin-49, ced-12, slc-25A32, ftt-2, skpt-1, cest-8, arrd-3, btb-9, fbxa-6, frm-7, mog-5,
dhs-13, ubc-9, act-1, taf-3, sid-3, rfip-2, hex-2, smg-5, cyp-13A1, art-1, bcat-1, hmit-1.1, ugt-48, rib-2, dpy-22, cgp-1, aex-6, sams-1, dpm-3, mdl-1, dlk-1, duxl-1, cpf-1, ipp-5, ctsa-3.1,
lit-1, acdh-12, ceh-79, mdf-1, nhr-168, pfn-2, lsy-12, vit-4, usp-33, skn-1, dhhc-10, oac-50, nhx-5, rig-1, cyp-25A1, gcy-7, isp-1, nhr-48, gcst-1, rad-54.L2, mrpl-12, hlh-14, lact-6, brc-1, spat-1,
fat-4, stc-1, glb-5, arrd-24, cest-3, rpt-3, tax-6, rpl-36A, riok-3, nfi-1, clec-55, drap-1, svh-2, nhr-132, gta-1, pals-6, irg-4, vit-2, ppat-1, col-185, gba-4, hprt-1, phb-2, pept-1, ipla-6,
ethe-1, acbp-6, dsl-1, nhr-57, nhr-3, hrg-6, zipt-2.3, ftn-1, pqn-59, nkcc-1, eas-1, tram-1, srg-32, cpn-4, mct-3, vha-10, popl-7, ced-7, ifd-2, stdh-1, unc-70, nol-16, ssp-10, pmk-3, hphd-1,
dhs-7, srz-56, ifo-1, egl-30, tmem-131, tag-267, aco-1, anp-1, let-383, gst-13, srh-49, tpst-1, flcn-1, gst-23, fbxa-15, ckc-1, ftn-2, csnk-1, eef-1G, icp-1, jmjd-3.3, rsp-7, sdc-2, cel-1, cey-2,
ugt-29, vab-10, rad-51, ada-2, abu-4, rpl-24, cdf-1, mam-8, let-721, ndk-1, nhr-201, rga-8, ceh-37, hsd-3, zig-9, hyl-2, icd-1, nhr-45, acdh-9, ttm-1, lsy-2, dnj-7, ufm-1, ttll-15, nhr-87,
sid-2, tra-2, hgrs-1, ptp-4A2, bath-25, tsp-10, rpl-41.2, lin-52, ain-1, nhr-206, wrt-3, rbm-12, smcl-1, madf-8, srgp-1, irg-7, nhr-115, elp-1, stam-1, catp-2, cox-6C, fip-4, nep-22, crp-1, zyg-11,
mans-3, let-92, tsp-2, nhr-28, drd-50, tig-3, fbxa-141, zip-12, fbxa-60, fars-1, pacs-1, nhr-210, acl-6, pqn-18, saps-1, clec-178, fbxa-19, msp-10, srw-73, npax-4, cdd-1, gst-26, lgg-1, ntl-2.1, ugt-22,
ani-1, imb-3, gcsh-2, cgt-2, edc-4, nhr-56, clec-60, rrf-1, spat-3, cup-14, srd-29, aqp-11, flap-1, pmt-2, rfc-1, aagr-1, ger-1, hrpk-1, his-48, saeg-1, pkc-3, fmo-1, wdr-23, atg-13, srj-29,
vha-17, fbxa-74, skr-3, ztf-7, sec-10, kat-1, cpr-6, lbp-7, dyn-1, rme-4, cit-1.1, pfkb-1.1, unc-78, nhr-202, gbf-1, spp-13, frm-4, prmt-4, larp-5, lips-5, ztf-9, hrg-5, acs-7, par-1, haf-4,
lec-6, nhr-7, ulp-4, rnf-145, pho-11, acox-1.4, pha-2, comt-2, rev-1, srp-7, apa-2, cyp-13A4, dmsr-16, fbxa-147, nob-1, unc-14, fat-2, cdr-1, bris-1, epg-6, clec-204, clec-72, cest-5.1, copg-1, ubq-1,
tps-1, cah-5, nlt-1, evl-14, ttc-36, cpd-2, snr-6, piki-1, sli-1, srh-99, ceh-38, hlh-13, pssy-1, abts-4, lec-7, fbxa-134, ard-1, tbc-1, tsp-13, pkg-2, ced-5, haf-7, snr-4, zfp-1, hpo-34,
gfi-1, cyld-1, mars-1, algn-5, dyci-1, pqn-24, dylt-2, itx-1, tag-234, paqr-2, nhr-107, oga-1, arrd-7, vms-1, fshr-1, cyp-33C6, xpo-1, lbp-3, snu-23, cash-1, gsp-2, clec-63, cpt-1, obr-4, zip-10,
math-10, sptl-3, lmn-1, bicd-1, ptr-24, ech-4, inft-2, srh-35, agef-1, rpn-11, efhd-1, wrk-1, znfx-1, ivns-1, cul-2, cdgs-1, taf-12, sir-2.2, sir-2.1, bath-26, sgt-1, tlf-1, sre-47, dhs-25, srx-130,
num-1, clec-53, smd-1, cpna-3, acd-3, rpn-8, cest-5.2, taf-5, hst-6, sbp-1, pcf-11, sto-1, nhr-55, glo-1, stau-1, ugt-28, ptrn-1, tin-9.1, fipp-1, nhr-178, sel-2, pgp-8, emc-1, pal-1, prdx-2,
nhr-232, moc-3, pyk-1, ttr-36, prx-6, ttx-7, col-65, fbxc-52, cyn-5, eif-3.E, rpl-7, fmo-5, srbc-79, fbxa-127, nhr-69, catp-7, mthf-1, math-44, spin-1, aqp-1, scpl-3, endu-2, ND4, drd-1, angl-1,
cyk-1, tmem-135, scc-1, nhr-46, acc-2, spe-46, fbxa-21, hmit-1.3, spe-15, pfd-1, ran-1, lys-6, ril-1, atfs-1, ctdh-1, alh-5, chst-1, erh-1, str-7, gcs-1, rpac-19, aha-1, aat-4, fpn-1.2, ctps-1,
mab-3, rga-1, vit-6, lnp-1, qui-1, xnp-1, daf-41, idhg-1, fust-1, spp-18, cls-2, rheb-1, sor-3, asp-6, npa-1, acox-1.3, trx-3, rhy-1, rme-1, nhl-2, rps-25, tiar-1, daf-19, elo-6, wnk-1,
ikke-1, srh-211, ccm-3, otub-2, adal-1, clec-144, mut-16, dhs-8, cJTB-like, pcyt-2.1, rbm-5, srh-301, gly-5, sup-17, unc-62, unc-32, clec-89, wapl-1, hsp-90, cest-13, pgp-3, sdha-1, prkl-1, exc-6, rpl-37A,
eif-2Bgamma, dur-1, lsy-22, let-805, pqn-53, bckd-1A, mog-1, ugt-61, fbxa-73, nhr-21, set-21, fbxa-31, dhhc-2, smk-1, sao-1, bre-4, mbk-2, scl-21, snb-1, bath-38, maph-9, pas-7, ncs-2, vps-32.1, aakb-1,
grld-1, let-413, hmg-4, rpn-6.1, hmg-6, lea-1, pdi-6, unc-11, rnh-1.0, eea-1, nhr-31, mei-1, dip-2, uig-1, fbxb-26, tim-1, nhr-65, elo-1, snrp-40.1, ztf-2, ucr-2.2, cept-2, clec-52, zipt-2.1, skr-4,
dif-1, slc-36.2, ipla-1, plpp-1.3, twk-43, gsa-1, ctf-4, tbx-2, vha-12, gln-1, dsl-5, pifk-1B, nadk-1, nhr-176, snf-10, ceh-43, lys-8, slc-17.5, ND1, pdzd-8, pdi-3, slc-25A42, jmjd-4, suox-1, mks-6,
nhr-275, tre-1, sek-3, cdl-1, syd-2, coel-1, rps-26, drr-2, rpn-5, spp-6, ins-12, gst-20, nhr-92, srr-6, acy-3, dld-1, sod-1, ensa-1, yif-1, unk-1, ugt-5, srh-2, tbc-13, thn-2, fbxc-28,
ttr-51, gyf-1, mca-3, ugt-64, pnk-1, fahd-1, rga-4, elt-7, samt-1, fbxa-51, egl-27, ifp-1, frl-1, mppe-1, dyf-1, cfim-1, nlp-40, rpl-21, srbc-43, nucb-1, fubl-2, unc-130, ztf-17, str-141, nmgp-1,
aqp-9, lin-53, nhr-88, cua-1, miz-1, rde-3, ubxn-3, moe-3, pms-2, sftd-3, pbrm-1, urm-1, nhr-10, vps-33.1, srw-71, fkb-6, cest-4, nid-1, slc-17.4, pamn-1, odd-1, gpa-17, gas-1, cpz-2, rpl-4,
fbxa-50, anc-1, dnc-1, hsp-110, pcaf-1, hpo-13, sucl-1, folt-3, let-19, ogt-1, str-264, mboa-2, oac-57, dnj-5, cey-4, rpb-3, mans-1, din-1, znf-598, moag-4, col-102, eef-1A.1, klp-4, lep-2, ndfl-4,
mtl-1, tag-343, kars-1, kbrl-1, atp-3, taf-11.2, mat-1, pck-2, clec-165, npp-14, cnc-1, ced-8, rpb-8, rpl-38, gpd-2, nhr-61, aagr-2, elpc-1, cyc-1, ugt-62, acox-1.5, flp-16, dhs-3, str-74, xbp-1,
fbxc-29, ugt-30, shc-1, otpl-3, cyp-33E3, sta-1, dgn-1, tra-1, mig-13, lmtr-3, nhr-68, pabp-2, nhr-154, cdk-4, odc-1, arrd-25, spp-5, tag-321, ncs-5, elo-5, acaa-2, nuc-1, sqst-5, ain-2, daf-12,
srw-54, alh-10, epg-9, alh-13, nstp-6, sma-1, rpoa-2, dhs-9, dct-17, lst-2, selt-1.1, hdl-2, cpn-1, chpf-1, hlh-11, pals-33, nhr-135, peb-1, ugt-2, apm-1, ergi-3, symk-1, fbxa-29, col-63, ampd-1,
idhg-2, dpy-23, inpp-5K, cbp-2, pgk-1, dod-3, wip-1, exc-15, ddo-2, dhs-2, copb-2, trap-3, nhr-122, asp-1, mtl-2, dre-1, nhx-2, srz-97, dlc-1, mtm-1, cest-25, nmrk-1, nasp-2, nex-1, mml-1,
odr-4, ads-1, acl-7, poml-2, bbs-9, act-3, nspc-17, nhr-170, tald-1, galt-1, trak-1, cyk-3, nrfl-1, ttll-5, gcy-33, bath-44, mnk-1, rps-18, shpk-1, srh-70, rha-1, sdz-11, pqn-89, frm-2, dnj-24,
tir-1, ttr-37, dpf-3, tmem-107, tbc-6, pccb-1, ras-2, ears-2, sas-6, tank-1, aat-7, ugt-47, sys-1, pct-1, srx-125, pmp-3, clec-241, dur135, prx-3, atg-18, sma-3, vwa-8, rom-4, atg-9, math-40,
ccz-1, mcrs-1, pmp-1, ril-2, arrd-8, bgal-2, xdh-1, ugt-17, hecw-1, hum-5, fbxa-219, alh-8, sms-1, prx-11, scl-2, cutl-12, szy-20, pqn-91, gfat-1, hal-3, sem-2, pes-9, str-245, sdpn-1, kri-1,
rpl-12, cct-1, trap-2, vab-19, ras-1, lin-66, fbxa-157, pals-24, rpn-2, sup-36, slc-25A37, ceh-7, str-1, rnh-1.2, nhr-121, cyp-43A1, gck-1, nipi-3, spp-14, scav-6, natb-1, cmt-1, bre-2, ccdc-149, fem-3,
mvb-12, rbm-7, rde-12, ifc-2, flr-4, alh-4, pbs-1, tag-325, nhr-98, nipa-1, mth-1, unc-94, dhs-4, nkat-3, rpt-2, fbxa-182, npr-13, asm-2, wht-1, sox-2, psa-3, rft-1, pmp-2, zip-2, abhd-12,
ire-1, rfip-1, cdk-8, klc-1, nubp-1, pyk-2, arl-13, ghi-1, mlcd-1, sek-6, pigb-1, baf-1, eppl-1, catp-8, vha-14, fbxa-82, acdh-3, clec-66, unc-108, cye-1, pgap-3, cyp-32B1, wwp-1, crn-6, perm-3,
vem-1, toe-2, add-2, clec-31, sulp-8, tofu-7, csn-3, ent-2, fbxa-39, col-119, nhr-90, vit-1, agt-2, gtl-1, pho-13, rps-3A, oac-25, npp-7, vha-8, cka-1, lin-61, cysl-2, tomm-7, cyp-35A5, imph-1,
ugt-9, nhr-133, dhs-26, perm-5, ugt-39, lpin-1, cpr-1, math-34, baz-2, spp-15, nuo-1, wrt-7, amx-3, suca-1, dmsr-9, eif-3.C, cpna-2, ifbp-1, zip-6, kmo-1, sms-5, hrpr-1, frm-10, ell-1, acp-5,
coh-3, acl-11, nhr-11, pgp-11, mekk-3, dct-11, ltrpc2, acbp-1, pld-1, clec-265, eel-1, fbxa-77, ceh-83, hpo-11, erfa-3, daf-22, oaz-1, npp-21, cebp-1, vps-25, dys-1, abtm-1, cah-4, cyn-7, cpi-2,
clec-10, spp-4, smf-1, asp-9, eif-3.I, egl-21, snr-2, rgs-3, asp-12, kdin-1, cyn-8, aqp-10, clec-173, cyp-23A1, tsp-12, mboa-3, fbxb-7, lpr-3, kin-18, sea-2, maph-1.1, cest-2.2, eat-6, hosl-1, his-1,
brc-2, seip-1, scrm-5, nhr-291, zipt-9, etr-1, lgg-2, rege-1, mul-1, unc-85, glo-3, taf-4, spp-16, smp-1, mct-4, sek-4, gln-3, anmt-2, nhr-58, klf-1, ceeh-1, math-39, chch-3, trpl-2, cln-3.3,
hlh-30, scl-23, srz-23, letm-1, sma-6, pkc-1, cyp-33C8, cul-5, atp-1, gpx-1, rcs-1, rop-1, lin-54, dnj-1, let-60, dpl-1, sop-2, rnst-2, phf-34, nhr-99, dgat-2, ins-11, lec-11, rpl-11.2, daf-8,
gei-13, acs-14, lido-7, cec-5, cest-28, prx-5, oac-54, sec-61.B, myrf-2, eif-1.A, lipl-1, alg-1, dod-21, egrh-1, vpat-1, ttm-5, lsl-1, cyc-2.1, gei-14, vacl-14, pus-1, trpp-9, epg-5, ctg-2, mau-2,
fbxa-35, fbxa-4, kin-4, nhr-173, C15C8.7, rack-1, eif-2beta, ears-1, atg9, gst-22, srh-11, nud-2, fum-1, btbd-10, asah-1, asah-2, daf-14, islo-1, wdr-48, pals-31, nduf-2.2, hrg-7, nhr-66, nhr-207, nhr-71,
pdxk-1, dod-20, slc-17.3, pnk-4, syx-2, pals-22, ari-2, let-522, prp-38, ttr-48, cyp-13A7, mob-2, gba-2, snfc-5, ets-4, aakg-1, snr-7, nrf-6, elo-3, daf-16, nfx-1, cdap-2, sax-2, dpy-27, elo-2,
clec-170, atp-5, mex-1, nhr-40, cpr-4, gsp-1, ubc-25, clec-5, epg-3, vgln-1, dod-24, nath-10, cyp-33A1, him-17, gpi-1, wdr-5.2, cox-5B, bmk-1, alg-2, sma-4, nadk-2, ndg-4, pac-1, pcp-2, nas-39,
ckb-4, ttr-46, nck-1, rps-8, gbh-2, asp-5, vps-37, oatr-1, nsy-1, oac-14, gst-38, act-2, cpr-8, glp-4, gid-8, cdc-48.1, gba-1, mgl-2, cnb-1, rom-1, nhr-109, gpcp-1, mdt-26, hsr-9, faah-3,
hum-4, cchl-1, nhr-114, ceh-19, spe-21, npr-30, saeg-2, cyp-33C3, clec-205, tatn-1, acdh-1, rpl-10a, atln-2, cnep-1, ins-8, vrp-1, prx-13, maoc-1, ptr-21, cgh-1, him-8, clip-1, max-2, rpt-4, try-10,
asp-2, nas-23, rab-18, vig-1, gst-36, lron-12, gbh-1, zip-3, ugt-19, vha-4, irg-6, bcl-11, fib-1, mef-2, cey-1, kreg-1, smc-6, ech-8, chil-19, mms-19, ina-1, rin-1, del-5, sri-38, sfxn-1.5,
ehs-1, rbr-2, clec-74, tbb-1, tceb-3, hars-1, csr-1, hmg-11, chd-3, scl-20, pals-14, rpn-9, czw-1, poml-3, dnj-14, trm-2A, folt-2, lron-3, pals-19, lin-9, nos-3, aat-8, rps-19, abcf-2, dnpp-1,
aly-3, bath-42, sec-16A.2, kqt-2, ugt-40, nas-33, puf-12, ifc-1, nhr-130, hpo-27, slc-17.6, klp-12, lip-1, acl-4, tsp-1, bec-1, acl-5, ppk-3, cyp-13A12, rga-5, math-37, scbp-2, egl-13, fntb-1, lin-22,
fbl-1, prmt-6, lpd-9, rocf-1, zipt-7.2, mask-1, txt-4, sre-48, atf-6, fbxa-89, ech-6, nhr-35, pygl-1, dct-6, egl-44, wrt-10, hgap-2, asp-4, glrx-10, arr-1, nac-2, dsh-2, alp-1, nhr-119, sqv-1,
uvs-1, lon-2, snap-1, gut-2, nfyc-1, aak-2, zyg-9, eps-8, ccar-1, lipl-7, pas-2, ani-3, fbxa-59, clec-50, cest-9.2, atrn-1, serp-1.2, sqst-1, rps-3, mel-32, hif-1, pho-9, szy-2, fkh-9, acs-1,
btb-17, bath-36, ugt-49, nmat-2, asp-13, epn-1, fbxa-61, fdgt-1, dct-19, set-6, vab-8, glr-8, vps-28, psd-1, srh-237, msra-1, cysl-3, pqn-52, cerk-1, mut-15, pgp-2, warf-1, fbxc-43, jph-1, gst-33,
ahcy-1, crim-1, clec-48, hrpf-1, hach-1, dpff-1, clec-210, cutl-15, C29F9.2, math-16, aip-1, clec-54, his-2, srh-270, phf-31, pqn-54, ugt-46, rrp-1, ifd-1, thoc-3, uba-5, knl-2, nex-2, eif-3.B, wrm-1,
lem-4, rpl-26, pmt-1, lst-5, chup-1, vps-36, hpo-28, jtr-1, atg-2, spl-1, cyp-33E2, drd-5, clec-73, hmp-1, rpl-23A.2, acs-22, exc-5, snx-17, prx-1, ubxn-6, fbxa-79, hsb-1, lin-28, mogs-1, kin-24,
fau-1, hen-1, ape-1, unc-33, ech-9, nfm-1, bath-47, fbxa-76, acl-14, vps-24, his-4, gcy-28, tag-294, klp-11, fic-1, tag-243, siah-1, aqp-3, nhr-120, lin-36, cyp-14A2, emre-1, pgph-3, aqp-4, cyp-33C4,
rbbp-5, hrpl-1, pqn-92, farl-11, ntl-2.2, cyp-44A1, rpl-13A, coh-1, plpp-1.2, atg-16.1, srh-83, nhr-108, clec-140, afmd-1, viln-1, pals-20, cdk-11.2, rpl-13, osta-3, fbxa-25, cyp-25A2, dgk-2, pnc-1, clec-67, rpa-2,
idh-1, btb-16, lact-4, plc-3, nhr-226, rnt-1, sptl-1, sptf-2, nhr-110, rps-10, nuaf-1, clec-83, srp-8, ctsa-4.2, kin-20, capg-1, erp-44.1, ref-1, ttc-4, cdr-6, atf-7, gld-2, got-1.2, affl-2, mpdu-1,
cec-1, ipla-2, srpa-72, vps-26, unc-52, ugt-24, gpc-2, acox-1.2, mab-21, fbxa-181, nape-1, drh-1, set-1, pph-2, nhr-49, ND5, ubc-6, msi-1, srh-229, suco-1, mpst-3, dhs-14, pmp-4, grk-1, hyls-1,
ocrl-1, usp-14, gss-1, rde-8, vps-35, cmd-1, egg-5, osta-2, chc-1, prp-8, srh-166, nhr-247, acds-10, ssq-1, ero-1, pfkb-1.2, hrg-4, clec-68, uba-1, npp-2, pxl-1, nhr-42, col-74, fbxa-38, ent-4,
hsp-70, mbl-1, ugt-50, dbn-1, lin-24, aco-2, ttr-23, acs-13, ostd-1, spds-1, cosa-1, hsp-4, dnj-11, cyp-31A3, ugt-44, nhr-156, col-151, lem-3, ilys-4, svh-5, cdc-42, srh-246, haf-3, magi-1, sqv-8,
txt-12, cpr-5, dpyd-1, pepm-1, dnj-20, fbxb-5, viro-2, ufbp-1, rskd-1, fbxa-53, drr-1, nas-10, acs-4, lbp-5, fbxa-26, mtq-2, apl-1, aex-4, bcmo-2, zipt-11, fkh-2, rft-2, pho-1, epg-7, ldb-1,
atx-2, crh-1, mce-1, asb-2, har-1, chmp-7, scc-3, mtch-1, vit-3, cap-1, sdz-6, pck-1, lys-2, atf-4, let-607, rsu-1, arf-5, cct-8, cah-3, srv-1, trpa-2, ceh-99, cdr-4, tbb-2, cts-1,
rpl-8, cav-2, cnp-3, met-1, lec-1, ent-7, elo-9, tlp-1, gst-6, slcr-46.1, aars-1, cbp-1, daf-36, lys-1, fbxa-63, mai-1, prp-19, aak-1, jun-1, fbxa-88, erl-1, nep-18, fbxa-48, lsm-7, stdh-4,
gbb-1, srlf-36, srx-21, hrg-1, mltn-12, asg-2, gst-42, lap-1, gpdh-3, rbx-1, unc-43, ltah-1.1, Cehd-8, nhr-13, cee-1, tkt-1, cars-1, pdi-1, fbxa-80, ocr-3, spl-2, valv-1, epg-4, mig-10, ipgm-1,
srw-89, rpl-3, prx-19, vha-6, vps-60, pas-5, afmd-2, dmd-7, vnut-1, ttr-47, efl-3, gsy-1, twf-2, ugt-4, puf-9, nlg-1, cup-2, txdc-9, rbm-22, tbc-7, plp-2, srj-38, ugtp-1, dlat-1, dsc-4,
bar-1, acl-8, vars-1, trap-1, dep-1, tbc-14, acly-1, ajm-1, emr-1, pch-2, slc-17.1, twk-26, anat-1, rpl-7A, mrp-5, lst-6, rfth-1, aex-5, pde-6, epc-1, gst-29, rsd-3, cap-2, fbxa-106, rad-23,
ivd-1, rbm-26, vdac-1, tpp-2, ugt-43, cyp-13A5, htz-1, pgp-1, cnc-5, memb-1, bub-1, mig-2, sma-10, sphk-1, ttr-45, ugt-6, ncr-1, clec-85, pptr-1, pmk-2, ugt-16, ddx-17, hum-2, prk-2, ppm-1.A,
egg-3, cox-6A, rps-29, wts-1, gyg-1, nhr-146, unc-57, nfki-1, hsp-6, unc-103, pin-2, larp-1, scd-1, kin-29, gst-1, fbxa-105, ipla-3, pod-2, lfe-2, clec-41, hpk-1, chd-7, nhr-64, xpf-1, acdh-7,
clc-1, fbxb-96, attf-2, prmt-9, rbc-1, cpf-2, oac-7, clec-143, scyl-1, clec-62, clec-84, lron-7, zzz-1, pgp-6, ptps-1, col-62, ruvb-2, ccf-1, nhr-84, inf-1, twk-9, men-1, tba-2, pgam-5, acl-2,
mab-10, ucp-4, mfb-1, ver-3, dhs-21, scl-3, ugt-20, tctn-1, vab-7, ces-1, cest-31, srx-5, gst-5, mma-1, pqn-63, srw-95, rps-28, zipt-2.4, asp-14, ceh-18, dcp-66, tba-4, atic-1, pcp-1, madf-11,
fzr-1, bus-19, fbxa-86, set-2, cup-5, W01C8.5, cpt-2, rab-14, gpcp-2, clec-56, ceh-60, ugt-32, gst-44, rps-13, cyd-1, gpa-1, aakg-5, gst-27, seu-1, hpo-9, erd-2.2, hpo-15, plc-2, his-41, clec-174,
bgnt-1.1, sid-1, fah-1, math-14, mlck-1, haf-2, str-135, Y74C10AM.1, dhs-18, ins-7, plrg-1, clec-4, math-20, let-502, nmad-1, clp-2, hat-1, inx-15, cutl-27, spc-1, sago-2, cdc-7, sqst-4, xpb-1, spr-2,
smgl-1, tsp-14, pdi-2, nhr-104, ttll-9, clec-57, fbxa-13, pgp-9, cpz-1, clec-6, ept-1, erm-1, rpb-4, col-149, mcm-3, nprt-1, adsl-1, lap-2, pcca-1, hizr-1, ubc-7, bca-1, elt-2, iff-2, ifb-2,
mocs-1, rps-20, rpl-14, crt-1, clec-65, mak-1, mboa-7, egrh-2, math-18, cyp-35C1, cbs-1, prp-31, fbxb-57, lst-4, hpo-19, icap-1, cyp-37B1, wah-1, pyc-1, tmed-10, vit-5, tasp-1, gfi-2, crb-3, fbxa-85,
swah-1, nhr-17, mrp-6, dod-6, mrck-1, srz-61, zfp-3, mrp-3, ldp-1, fbxa-72, daf-4, mus-101, lin-2, fbxa-9, daf-5, noca-1, rsp-2, aex-1, twk-46, icl-1, zip-9, nhr-182, eri-6, math-15, srh-269,
ttr-49, dcn-1, fbxa-138, pqn-21, cblc-1, rabn-5, gpdh-2, aman-2, pqn-71, ncx-6, vha-9, snpc-3.4, srz-62, syx-6, glr-6, acox-3, ufd-3, set-16, rab-5, trhr-1, lgc-56, nhr-47, sma-2, uggt-2, srh-167,
nhr-8, trap-4, wht-3, gst-9, nhr-195, bgnt-1.4, nhr-32, rplp-2.2, swt-4, spk-1, ttr-40, ekl-4, adt-2, gstk-1, maa-1, fbxc-58, nos-2, fbxa-189, math-21, akt-2, rfc-4, ifa-1, acr-11, nas-29, nhr-177,
lact-3, bud-31, hst-2, gon-2, klo-1, tag-342, mrp-4, tars-1, cept-1, ced-9, vpr-1, ctsa-2, twk-23, pqn-90, clec-186, icln-1, srz-44, oac-6, nhr-137, rhr-1, rps-4, acer-1, ugt-7, sav-1, vha-15,
nlp-62, nstp-5, asm-3, sgn-1, magu-2, ver-4, gpx-7, nspb-4, sph-1, irg-3, pbs-3, arrd-18, cest-9.1, rund-1, fhod-1, tbc-2, jhdm-1, math-22, sucl-2, ddx-19, allo-1, sax-1, nhr-62, hgap-1, tent-5,
obr-3, tub-2, nas-24, lys-7, taap-1, nap-1, fbxa-150, dyf-2, aldo-2, mif-4, unc-115, prx-12, sld-2, math-5, tmbi-4, elt-3, kgb-2, emb-8, tps-2, app-1, srh-8, bath-40, hsp-1, cln-3.1, twk-21,
mrpl-16, eef-1B.1, mxl-3, sur-7, cyl-1, nhr-43, nspa-9, zip-11, ctns-1, rmd-2, fce-2, prom-1, FKBP-2, C51G7.1, pals-34, snx-1, fbxa-32, his-3, myrf-1, acs-11, rbg-1, cytb-5.1, tre-3, nstp-8, dnj-19,
pmp-5, mtm-3, cest-7, bckd-1B, fbxa-30, mig-38, cdf-2, tbb-6, gpdh-1, crh-2, hacd-1, clec-8, set-4, amt-4, fbxa-164, sec-15, tag-335, ife-3, nhr-106, ND3, sqv-3, dao-3, dao-5, dct-18, natc-2,
let-99, coq-1, daf-3, hda-11, arf-1, tsp-9, spd-2, soc-2, ltah-1.2, gsr-1, tom-1, mel-26, lin-46, skr-21, plp-1, pals-38, spp-2, hrg-3, acp-7, pals-2, fbxa-128, ctsa-1.2, papl-1, mop-25.1, CelDi5,
hyl-1, ugt-1, drl-1, lact-1, oac-32, pfas-1, spp-1, tufm-1, ncs-4, zip-1, tsp-21, lev-11, mdh-1, taf-10, pqn-27, unc-116, nstp-10, pitp-1, ahsa-1, mpk-2, cest-10, clec-64, tbc-11, nhr-212, dod-22,
lis-1, ntl-3, txbp-3, dod-17, clec-78, ant-1.1, acs-17, rpl-18A, sem-5, clec-150, bag-1, lec-10, nep-17, gem-4, tag-65, adm-2, arrd-19, cpi-1, gldc-1, cit-1.2, daf-31, kap, lgc-4, sre-23, nurf-1,
unc-112, lin-1, coa-3, mmab-1, egl-4, col-38, pas-4, slcf-1, acsd-1, str-180, klo-2, trpl-5, tth-1, mpc-1, dao-4, nhr-105, pan-1, ubr-4, twk-33, acdh-11, praf-3, nsf-1, ntl-4, cal-5, mtm-5,
mam-2, nhr-134, cyp-34A9, hum-8, pgph-2, blmp-1, cas-1, irg-2, tba-5, cnt-1, wee-1.3, nra-2, lmp-1, tag-353, lin-14, dkf-2, raga-1, mig-5, ugt-23, dnj-22, nhr-280, lin-40, ugt-11, ptc-1, smcr-8,
dmd-5, ubxn-4, hel-1, ant-1.2, cgr-1, ndx-9, sec-22, lbp-6, pnp-1, nhr-193, calu-1, tat-4, ets-5, mec-17, fbxa-24, aagr-3, pyr-1, pph-4.1, sptl-2, mnk, mics-1, nhr-233, clec-221, tre-2, nhr-116,
memi-1, snr-5, ugt-53, fbxb-70, sma-5, dad-1, guk-1, pab-2, nhr-50, cest-27, fbxa-209, coq-5, acr-12, nas-19, bet-2, bli-4, scav-3, nhr-179, tep-1, clec-100, mbk-1, fbxa-99, eat-16, clec-43, acs-12,
cpr-3, skr-19, srz-15, crml-1, lec-12, ugt-15, cnk-1, nkb-1, cul-6, nhr-80, prx-10, gly-19, zip-5, cal-1, fpn-1.1, hmg-1.2, nhr-22, tba-7, hlb-1, lin-13, unc-84, unc-40, faah-2, ech-1.2, ufd-2,
ccch-1, spe-48, ech-3, lrp-2, ttr-44, inx-16, ubc-18, idh-2, nhr-117, trpp-10, npp-20, dhs-30, sgca-1, oac-20, eri-6/7, str-249, lst-1, ugt-51, clec-195, gcy-9, cki-2, cct-5, rpn-3, C51G7.5, enol-1,
vps-50, trpp-12, alx-1, sur-5, ugt-12, xrep-4, math-41, otpl-1, nmt-1, gcsh-1, egl-9, nspd-7, nhr-203, atgp-1, clec-258, mrps-17, mek-5, rme-8, lec-9, his-72, cla-1, xbx-9, nhr-76, eef-2, tag-120,
oac-53, prk-1, rab-11.1, fbxa-55, ucr-2.1, cyp-35A2, clec-218, zak-1, lgc-45, nhr-256, dhs-28, ekl-5, lido-16, spp-8, mrps-31, fbxa-176, pitr-1, unc-60, pho-14, fkb-2, malt-1, atgl-1, timm-23, ric-7, nxf-1,
fbxa-156, sri-39, ife-2, ile-2, sym-2, let-767, isy-1, wht-2, upb-1, slc-30A9, pqn-51, srpa-68, act-5, bra-1, fbxa-167, pak-1, rgs-7, fbxa-18, unc-37, catp-5, him-10, cest-34, sago-1, eor-2, gap-3,
igcm-4, tsn-1, rab-7, git-1, clu-1, rpl-19, tag-244, rps-23, cyp-29A3, hmg-1.1, eat-17, tap-1, fil-2, haf-9, dhhc-1, ugt-54, ccm-2, gst-7, akir-1, toc-1, pcp-3, lev-8, ncx-7, apy-1, sas-4,
ift-43, zipt-13, igeg-2, cld-9, ima-3, pud-3, dhhc-9, nab-1, hsp-17, cyp-34A2, srw-85, panl-3, rilp-1, dct-16, dab-1, coa-7, lipl-5, sqst-2, acox-1.1, cbl-1, hint-3, oac-5, alh-3, bus-8
